Short stature-auditory canal atresia-mandibular hypoplasia-skeletal anomalies syndrome
Homo sapiens, Orphanet rare diseases and associated genes

A rare genetic multiple congenital anomalies/dysmorphic syndrome characterized by short stature, conductive hearing loss due to bilateral auditory canal atresia, mandibular hypoplasia and multiple skeletal abnormalities, including bilateral humeral hypoplasia, humeroscapular synostosis, delayed pubis rami ossification, central dislocation of the hips, and proximal femora defects, as well as bilateral talipes equinovarus, proximally implanted thumbs and lumbar hyperlordosis. Associated craniofacial dysmorphism includes micro/scaphocephaly, malar hypoplasia, high-arched palate, and simple, dysplastic pinnae with prearicular pits/tags.

Identifier: ORPHA:397623
Parent terms: is a Mesomelic and rhizo-mesomelic dysplasia; is a Malformation syndrome with short stature; is a Pinnae and external auditory canal anomaly; is a Multiple congenital anomalies/dysmorphic syndrome without intellectual disability; is a Rare syndromic genetic deafness; is a Genetic multiple congenital anomalies/dysmorphic syndrome without intellectual disability; is a Genetic malformation syndrome with short stature

Associated genes (1):
- GSC (goosecoid homeobox): disease-causing germline mutation(s) (loss of function), PMID:24290375
